# gamma

Organism: Homo sapiens
Source: Harmonizome dataset GeneRIF Biological Term Annotations
Set type: biological term
Association: gene-biological term associations from literature-supported statements describing functions of genes
Measurement: association by literature curation

Genes (498):
INS, MMP9, KLF2, TRA, RAC1, CRYGD, VDR, SSPN, MIR615, UGT1A9, FCAR, TFAP2C, CAMK2B, CARD11, CD44, PDE3B, NR1I3, IL12A, FOXO3, FASLG, PRKAG2, IL31RA, NTF3, RASSF5, CLDN5,
HSPA4, PMAIP1, CD274, POLG2, TP73, MMP2, ENPP2, FCGR2C, FCGR3A, H2AX, APOA1, RIPK3, AP1G1, SCNN1B, AGRN, CEBPG, FGF2, IL32, CDC25A, FOXP3, CCR5, HTR3A, RAP1A, EPHA8, SMAD3,
RARA, VIP, ADAM10, HNF1A, CEBPA, SPI1, PPARD, NR1H2, AP1G2, FYB1, PPP3CC, TOP2A, H3-4, JUP, SH2D1A, KIR2DL4, FAS, MYD88, CTTN, PAPOLG, PRKCH, BIRC5, F13A1, CASP1, CIITA,
CCL4, MTOR, EGR1, ESRRG, SIRPG, FCGR2A, NR1H3, LILRA4, PTPN6, IL2RG, IGKC, FCGR1A, CD3G, PLK1, PARP1, POLH, FOXI1, DNASE1L3, AGT, PCBP1, MAPK1, RELA, TMEM235, HNF4G, ELOC,
CHRNG, EGFR, SP1, IDH3G, SLC2A4, MAPK3, EIF2B3, HBG2, CD244, IDH3A, YWHAE, DLX3, EFNA2, ESR1, C8B, YWHAZ, TGM4, PIK3CD, SIRT1, GADD45G, PIK3R5, CDK1, IL6, UHRF1, CSF3,
STAT6, IL4, TP53BP1, EIF2B5, PAX8, PDE6H, CXCL10, RARG, DCK, IL27, TUBGCP3, EIF2B2, STMN2, ITGA2B, CRP, HBE1, GRK2, CDK4, SSR3, NCSTN, NKX3-1, ESRRA, GABPB1, PRKCD, PDE6G,
IRF3, APCS, IL10, PRKCA, LIG3, PIK3R6, STAT2, APOE, IL2, KLF1, ENTPD2, APOA4, FGA, MMP14, LOC401131, FCER1G, PRKAA1, HRG, SCNN1G, PPARA, MAPK14, RIPK2, GRK3, MUC4, PLCZ1,
LYN, IFNG, GCGR, COL1A2, PRKAB2, AFP, MICA, HBFQTL2, LAMC1, PCDHGC3, CRYGC, EDN1, TNFRSF11B, ACTG2, PLCG2, ADIPOQ, CRYGS, LMO4, CCN2, LTA, DEFB4A, BLK, NEWENTRY, FADS3, CSF2,
HP, CCL3L1, MMP1, IL9R, CTNNB1, RORC, IL1RN, SPARC, FCGR2B, PLG, YWHAH, GADD45A, EGF, PPARGC1B, ALOX15B, TAC1, WEE1, RXRA, LGALS9, NEDD1, IGHV4-31, IL23A, GRB2, C3, LDLR,
PAK1, CFH, HBB, IL18, TRD, CR1, RETN, ATF4, CDK2, SLC22A5, IFNGR1, NCOA1, IL2RB, FCER1A, DIO2, PRF1, RECQL4, IFNB1, YBX1, IVL, GZMM, PSME3, CASP8, ITGB1, CXCR4,
LANCL2, VEGFA, ITGAM, C8G, PDGFB, SYK, MPO, HGF, PARG, TRIM33, PCBD1, GNB3, NR4A1, FXN, CCL3, VAV3, RACK1, MYC, FGB, IL13, TMEM114, IDH3B, HLA-DRB1, PECAM1, CRYAA,
ERG, PTPRG, FGG, IRS1, SLC9A3, SNCA, STAT4, OSM, CCL2, PPP1CC, CHRM3, YWHAQ, HBG1, ITGA5, NR2C2, GNAS, BGN, LPIN1, TRIM40, ALB, APP, ITGB3, IL2RA, TNFRSF14, AKR1C4,
LEP, ENOSF1, CXCL9, FNDC5, YWHAB, MAPK13, ADRB3, CHUK, PTEN, CREBBP, INPPL1, CD3D, XAGE1B, IGF1, MT3, SFN, H2AC12, TLR4, SGCG, CRYGB, GIP, HMGB1, GZMB, SMARCA4, TNF,
TUBGCP2, TTR, APTX, TP63, BAK1, MAPK8, YWHAG, IL4R, JUND, NOS2, TMPRSS2, PTGS2, KAT5, CTSL, EPB41L2, SNCB, SCARB1, EIF2B4, DGKG, BGLAP, TNFSF13B, NR2C1, NCF4, IL17A, CCL5,
ESRRB, XIAP, GNPTG, PLCG1, STK3, XRCC6, LTBR, EPB41L3, TGM2, C4A, RPTOR, UCP1, PRKAG1, CAMK2D, PPARG, PIK3CB, SNCG, SELE, MCM4, SOCS3, TGFB1, RUNX2, EIF2B1, PIP5K1C, TLN2,
MAPK12, CBL, C8A, IFNA1, GNB1, FGFR1, RIOX1, POLG, ELAVL1, TP53, CDC42, IGHG1, SUMO1, ACTN4, ADCYAP1, WNT7A, CD1D, STAT1, STAT3, IKBKG, PSMB8, ACTG1, CRYAB, IBTK, FLNC,
NEDD8, JAK3, AKT1, PRKAB1, GRB14, CHN2, CLDN2, LCOR, GNAQ, CDCA2, H2BC21, PKN1, ERC1, IL24, SH3BP2, PTK2, IFI30, TACR1, PRL, IFNGR2, SCN5A, CRYGN, IDO1, LAMC2, LIPC,
ERBB2, ALOX15, PIP5K1A, PRKCG, FCGR3B, HNRNPA1, CAMK2A, TNFSF10, CACNA1E, CDKN1A, PPM1G, PIK3CG, RAD52, GGT1, IL12B, CBX3, NEDD4L, FBXW7, RXRG, TUBG1, FZD9, MCM10, PML, RASAL1, PRKCQ,
PPARGC1A, RARB, ANPEP, CD3E, PI4K2B, PIP4K2A, GABRE, RGS6, PPP4C, DAPK1, ANGPT2, GABRG2, SCN1A, MFN2, PRKAA2, PRKDC, TMED10, PDK4, CLEC4C, BANK1, NPM1, NOD1, GP1BA, CSNK1G1, CAMK2G,
TBXA2R, NDUFS1, PRAME, CYP3A4, TLN1, XRCC5, TERT, KLF8, ITGB2, TRB, XAF1, GP6, F2, CX3CL1, CRADD, PRKAG3, CXCL8, PDCD1, FXYD2, NFKB1, PRKCB, TRG, IL1B
